Organism: Nakaseomyces glabratus CBS 138
Source: Candida Genome Database phenotype annotations

Genes whose perturbation gives this phenotype (3):
- GAL11B: null, haploid, classical genetics, roughly 2-fold increase in CDR1-RLUC expression in p0 (petite) cells PMID:21131438
- KGD1 (alpha-ketoglutarate dehydrogenase KGD1): null, haploid, classical genetics, kgd1:: kan, 58.1% PMID:20222442; null, haploid, classical genetics, kgd1:: kan, 33.3% PMID:20222442; null, haploid, classical genetics, kgd1:: kan, 32.5% PMID:20222442
- PHO80 (Pho80p): null, haploid, classical genetics PMID:19332882

Further genes annotated to more specific terms (1):
- GAL11A (GAL11A)

Phenotype: protein activity: increased
The enzymatic or other activity of a protein.
Child terms with annotated genes: protein activity: increased (fluconazole) (1)
